Organism: Homo sapiens
Source: Enrichr library Rummagene signatures
Set type: gene sets mined from supplementary tables of open-access papers
Resource: https://rummagene.com/

Labelled down (27):
RPSA, RPL14, FABP3, ATP5PO, CAB39, COX17, HSP90AB3P, YWHAZ, CA3, APH1A, ITGB1, LDHB, NR3C1, PSMC1, MYL11, HSP90AB1, PSMB4, BUB3, HSP90B2P, STMN1, CYP51A1, PPP1CB, RPSA2, ATP5F1B, HSP90B1,
HDAC2, PPP2CA

Gene list: PMC3102668-pone.0019774.s021.xls-LT4 Vs LT3-down Regulation-Human Gene
Study: PMC3102668
